Gene list: Monkeypox virus Zaire-96-I-16 Hypothetical protein (gene: C7L)
Species: Homo sapiens
Database: Enrichr library Virus-Host PPI P-HIPSTer 2020
Set type: human proteins that interact, or are predicted to interact, with a virus or viral protein
Resource: http://phipster.org/

Genes (38):
ABL1 APP BAD BAG3 BBC3 BECN1 BRCA1 CHRNA1 CHRNA4 COPB1 CUL3 EP300 EZR GRB2 HGS HSPA4 HSPA5 HSPA8 PSMD4 RAD23B SFN SIRT1 SMAD3 SQSTM1 SRC
STAT1 STAT3 TPM4 UBC UBD VARS1 XPO5 YWHAB YWHAE YWHAG YWHAH YWHAQ YWHAZ
